# SMAD1 (SMAD family member 1) (part 5 of 6)

Organism: Homo sapiens
Source: GTRD 20.06
Method: at least one ChIP-seq meta-cluster of the factor in the promoter, -1000 to +100 bp from the transcription start site

Bound genes, continued:
NCEH1, NCF2, NCF4, NCK1, NCK1-DT, NCK2, NCKAP1, NCKAP1L, NCKAP5-AS2, NCKAP5L, NCKIPSD, NCOA1, NCOA2, NCOA3, NCOA4, NCOA5, NCOA7, NCOR1, NCOR2, NCR1, NCS1, NCSTN, NDC1, NDE1, NDEL1,
NDFIP1, NDFIP2, NDFIP2-AS1, NDNF, NDOR1, NDRG1, NDRG2, NDRG3, NDRG4, NDST2, NDST3, NDST4, NDUFA10, NDUFA11, NDUFA12, NDUFA13, NDUFA2, NDUFA5, NDUFA6, NDUFA6-DT, NDUFA7, NDUFA9, NDUFAB1, NDUFAF1, NDUFAF3,
NDUFAF4, NDUFAF5, NDUFAF6, NDUFAF8, NDUFB1, NDUFB11, NDUFB3, NDUFB4P2, NDUFB5, NDUFB6, NDUFB7, NDUFB9, NDUFC1, NDUFC2, NDUFC2-KCTD14, NDUFS1, NDUFS2, NDUFS3, NDUFS4, NDUFS5, NDUFS6, NDUFS7, NDUFS8, NDUFV1, NDUFV1-DT,
NDUFV2, NDUFV2-AS1, NDUFV3, NEAT1, NEBL, NECAB2, NECAB3, NECAP1, NECAP2, NECTIN1, NECTIN2, NECTIN3, NEDD1, NEDD4, NEDD4L, NEDD9, NEGR1, NEIL1, NEIL2, NEIL3, NEK1, NEK11, NEK2, NEK2-DT, NEK4,
NEK5, NEK6, NEK7, NEK8, NEK9, NELFA, NELFB, NELFCD, NELFE, NELL2, NEMF, NEMP1, NEMP2, NEMP2-DT, NEO1, NEPRO-AS1, NES, NET1, NEU1, NEU4, NEURL2, NEURL4, NEUROG2, NEXN, NF1,
NF2, NFASC, NFAT5, NFATC1, NFATC2IP, NFATC3, NFATC4, NFE2, NFE2L1, NFE2L1-DT, NFE2L2, NFE4, NFIA, NFIA-AS1, NFIB, NFIC, NFIL3, NFIX, NFKB1, NFKB2, NFKBIA, NFKBID, NFKBIE, NFKBIL1, NFKBIZ,
NFRKB, NFS1, NFU1, NFX1, NFYA, NFYB, NFYC, NGDN, NGEF, NGFR, NGLY1, NGRN, NHEJ1, NHERF1, NHERF2, NHLRC3, NHLRC4, NHP2, NHSL1, NHSL2, NIBAN1, NIBAN2, NIBAN3, NICN1, NID1,
NID2, NIF3L1, NIFK, NIFK-AS1, NIN, NINJ2, NINJ2-AS1, NINL, NIP7, NIPA1, NIPA2, NIPAL1, NIPAL2, NIPBL, NIPSNAP1, NIPSNAP2, NIPSNAP3A, NISCH, NIT1, NIT2, NKAIN1, NKAIN2, NKAP, NKAPD1, NKAPP1,
NKD1, NKD2, NKG7, NKILA, NKIRAS1, NKIRAS2, NKRF, NKTR, NKX1-2, NKX2-1, NKX2-5, NKX3-2, NKX6-3, NLE1, NLGN1, NLGN2, NLN, NLRC4, NLRC5, NLRP1, NLRP12, NLRP2, NLRP3, NLRP4, NLRP6,
NLRP7, NLRX1, NMD3, NME1, NME1-NME2, NME2, NME4, NME6, NME9, NMNAT1, NMRAL1, NMRK1, NMT1, NMT2, NMU, NNMT, NOA1, NOAZFP, NOB1, NOC2L, NOC2LP1, NOC4L, NOCT, NOD1, NODAL,
NOG, NOL10, NOL11, NOL12, NOL3, NOL4, NOL4L, NOL4L-DT, NOL6, NOL7, NOL8, NOL9, NOLC1, NOM1, NONO, NOP10, NOP14, NOP16, NOP2, NOP35P1, NOP53, NOP53-AS1, NOP56, NOP58, NORAD,
NOS1AP, NOS3, NOSIP, NOSTRIN, NOTCH1, NOTCH2P1, NOTCH3, NOTO, NOTUM, NOX1, NOX4, NOX5, NOXA1, NOXO1, NPAS1, NPAS3, NPAT, NPBWR2, NPC1, NPDC1, NPEPPS, NPHP3, NPHP3-ACAD11, NPHP3-AS1, NPHS1,
NPIPB2, NPL, NPLOC4, NPM1, NPM3, NPPA-AS1, NPPB, NPR1, NPR3, NPRL3, NPSR1-AS1, NPTN, NPTN-IT1, NPTX1, NPTX2, NPY1R, NQO1, NQO1-AS1, NQO1-DT, NQO2, NQO2-AS1, NR0B2, NR1D1, NR1D2, NR1H2,
NR1H3, NR2C1, NR2C2, NR2F1, NR2F1-AS1, NR2F2, NR2F2-AS1, NR2F6, NR3C1, NR3C2, NR4A1, NR4A2, NR4A3, NR5A2, NRAD1, NRARP, NRAS, NRAV, NRBF2, NRBP1, NRBP2, NRCAM, NRDC, NRDE2, NREP,
NREP-AS1, NRF1, NRG1, NRG4, NRGN, NRIP1, NRIP3, NRIP3-DT, NRL, NRM, NRN1L, NRP1, NRP2, NRROS, NRSN1, NRSN2, NRSN2-AS1, NRXN1, NRXN3, NSA2, NSD1, NSD2, NSD3, NSFL1C, NSL1,
NSMAF, NSMCE1, NSMCE1-DT, NSMCE2, NSMCE3, NSMCE4A, NSMF, NSRP1, NSUN2, NSUN3, NSUN4, NSUN5, NSUN6, NSUN7, NT5C, NT5C2, NT5C3A, NT5DC1, NT5DC2, NT5DC4, NT5E, NTAN1, NTAQ1, NTF3, NTMT1,
NTNG1, NTNG2, NTPCR, NTRK2, NTRK3, NTS, NUAK1, NUB1, NUBP1, NUBP2, NUBPL, NUCB1, NUCB2, NUCKS1, NUCLEOLIN, NUDC, NUDCD1, NUDCD2, NUDCD3, NUDT1, NUDT11, NUDT14, NUDT15, NUDT16, NUDT16-DT,
NUDT16L2P, NUDT17, NUDT18, NUDT2, NUDT21, NUDT22, NUDT3, NUDT4, NUDT5, NUDT6, NUDT7, NUDT9, NUF2, NUFIP2, NUMA1, NUMBL, NUP107, NUP133, NUP153, NUP155, NUP160, NUP188, NUP205, NUP210, NUP214,
NUP35, NUP37, NUP42, NUP43, NUP50, NUP50-DT, NUP54, NUP58, NUP62, NUP62CL, NUP85, NUP88, NUP93, NUP93-DT, NUP98, NUS1, NUSAP1, NUTF2, NUTM1, NUTM2B-AS1, NVL, NWD1, NXF1, NXN, NXNL2,
NXPE3, NXPH1, NXPH3, NXT1, NXT2, NYAP1, NYNRIN, OARD1, OAS1, OAS2, OAS3, OAT, OAZ1, OAZ3, OBSCN, OBSCN-AS1, OBSL1, OCEL1, OCIAD1, OCIAD2, OCLN, OCRL, OCSTAMP, ODAD1, ODAD3,
ODAD4, ODAM, ODC1, ODF2, ODR4, OFD1, OGDH, OGDHL, OGFOD1, OGFOD2, OGFOD3, OGFRL1, OGG1, OGT, OIP5, OIP5-AS1, OLA1, OLFM1, OLFM2, OLFML1, OLFML2B, OLFML3, OLMALINC, OLR1, OMA1,
OMP, ONECUT3, OPA1, OPA3, OPLAH, OPN3, OPN5, OPRD1, OPRL1, OPTN, OR10AA1P, OR12D3, OR1X5P, OR2Q1P, OR51B5, OR51M1, OR52H2P, OR56B3P, OR5BS1, OR7E14P, OR8B6P, OR8B8, ORAI1, ORAI3, ORC1,
ORC2, ORC3, ORC4, ORC5, ORC6, ORMDL1, ORMDL2, OS9, OSBP2, OSBPL10, OSBPL11, OSBPL3, OSBPL6, OSBPL7, OSBPL8, OSBPL9, OSCAR, OSCP1, OSER1, OSER1-DT, OSGEP, OSGEPL1, OSGEPL1-AS1, OSGIN1, OSGIN2,
OSM, OSMR, OSR2, OST4, OSTC, OSTF1, OSTM1, OTOF, OTOP2, OTUB1, OTUB2, OTUD1, OTUD3, OTUD4, OTUD5, OTUD6B, OTUD6B-AS1, OTUD7A, OTUD7B, OTULIN, OTULIN-DT, OTX1, OTX2, OVCA2, OVGP1,
OVOL1-AS1, OVOL2, OVOS2P, OXA1L, OXA1L-DT, OXCT1, OXLD1, OXNAD1, OXR1, OXSM, OXSR1, P2RX1, P2RX4, P2RX5, P2RX6, P2RY1, P2RY10, P2RY12, P2RY14, P2RY2, P2RY6, P2RY8, P3H1, P3H2-AS1, P3H3,
P4HA1, P4HA2, P4HA3, P4HB, P4HTM, PA2G4, PAAF1, PABIR2, PABIR3, PABPC1, PABPC1L, PABPC4, PABPN1, PACC1, PACRG, PACRGL, PACS1, PACS2, PACSIN2, PADI2, PADI4, PAFAH1B1, PAFAH1B2, PAFAH1B2P2, PAFAH1B3,
PAFAH2, PAG1, PAH, PAICS, PAIP1, PAIP2, PAIP2B, PAK1, PAK1IP1, PAK2, PAK4, PALB2, PALD1, PALLD, PALM, PALM2, PALM2AKAP2, PALS1, PALS2, PAM, PAM16, PAMR1, PAN2, PAN3, PANK1,
PANK1-AS1, PANK2, PANK3, PANK4, PANX1, PANX2, PAOX, PAPOLA, PAPOLG, PAPPA, PAPSS1, PAPSS2, PAQR3, PAQR4, PAQR5, PAQR7, PAQR8, PAQR9, PAQR9-AS1, PARAIL, PARD3, PARD3B, PARD6A, PARD6B, PARD6G,
PARG, PARGP1, PARK7, PARL, PARLP1, PARM1, PARN, PARP1, PARP10, PARP11, PARP12, PARP14, PARP16, PARP2, PARP3, PARP4, PARP6, PARP8, PARPBP, PARS2, PARVA, PARVB, PARVG, PASK, PATJ,
PATL1, PATL1-DT, PATL2, PATZ1, PAWR, PAWRP1, PAX2, PAX6, PAX8, PAX8-AS1, PAX9, PAXBP1, PAXBP1-AS1, PAXIP1, PAXIP1-DT, PBDC1, PBK, PBLD, PBRM1, PBX1, PBX1-AS1, PBX2, PBX3, PBXIP1, PC,
PCAT19, PCBD1, PCBD2, PCBP1, PCBP1-AS1, PCBP2, PCBP4, PCCA, PCCB, PCDH1, PCDH10-DT, PCDH12, PCDH18, PCDH7, PCDH9, PCDHAC1, PCDHAC2, PCDHGA10, PCDHGA11, PCDHGB7, PCDHGC3, PCDHGC4, PCED1A, PCED1B, PCED1B-AS1,
PCF11, PCGF1, PCGF2, PCGF3, PCGF3-AS1, PCGF5, PCID2, PCK2, PCLAF, PCLO, PCM1, PCMT1, PCNA, PCNP, PCNT, PCNX1, PCNX2, PCNX3, PCOLCE, PCOLCE-AS1, PCP4, PCSK1, PCSK5, PCSK7, PCTP,
PCYOX1L, PCYT1A, PDAP1, PDCD10, PDCD11, PDCD1LG2, PDCD2, PDCD4, PDCD5, PDCD6, PDCD6IP, PDCD6IPP2, PDCD7, PDCL, PDCL3, PDE11A, PDE1B, PDE2A, PDE2A-AS1, PDE3B, PDE4A, PDE4B, PDE4C, PDE4D, PDE4D-AS1,
PDE4DIPP6, PDE5A, PDE6D, PDE7A, PDE7B-AS1, PDE8A, PDE9A, PDF, PDGFB, PDGFC, PDGFD, PDGFRB, PDHA1, PDHA1P1, PDHB, PDHX, PDIA3, PDIA4, PDIA5, PDIA6, PDIK1L, PDK1, PDK2, PDK3, PDLIM1,
PDLIM2, PDLIM3, PDLIM5, PDLIM7, PDP1, PDP2, PDPK1, PDPR2P, PDRG1, PDS5A, PDS5B, PDSS1, PDSS2, PDXDC1, PDXDC2P, PDXDC2P-NPIPB14P, PDXK, PDXP, PDXP-DT, PDZD11, PDZD2, PDZD8, PDZD9, PDZK1, PDZPH1P,
PDZRN3, PEA15, PEAK1, PEAK3, PEAR1, PECAM1, PECR, PEDS1, PEDS1-UBE2V1, PELATON, PELI2, PELI3, PELP1, PELP1-DT, PEMT, PER1, PER2, PER3, PERP, PES1, PES1P1, PET100, PET117, PEX1, PEX10,
PEX11B, PEX11G, PEX12, PEX13, PEX14, PEX16, PEX19, PEX2, PEX26, PEX3, PEX5, PEX5L, PEX6, PEX7, PFAS, PFDN1, PFDN2, PFDN4, PFDN5, PFDN6, PFKFB2, PFKFB3, PFKFB3-AS1, PFKFB4, PFKL,
PFKM, PFKP, PFN1, PFN2, PFN4, PGAM1P5, PGAM5, PGAP1, PGAP2, PGAP3, PGAP4, PGBD1, PGBD2, PGBD5, PGCKA1, PGD, PGGHG, PGGT1B, PGK1, PGLS-DT, PGM2, PGM2L1, PGM3, PGP, PGRMC1,
PGRMC2, PGS1, PHACTR1, PHACTR2, PHACTR3, PHACTR4, PHAX, PHB2, PHC2, PHC3, PHETA1, PHF1, PHF10, PHF11, PHF12, PHF13, PHF19, PHF2, PHF20, PHF20L1, PHF21A, PHF21B, PHF23, PHF24, PHF3,
PHF5A, PHF6, PHF7, PHF8, PHGDH, PHGR1, PHIP, PHKA2, PHKB, PHKG2, PHLDA1, PHLDA1-AS1, PHLDB1, PHLDB2, PHLDB3, PHLPP1, PHLPP2, PHOSPHO1, PHOSPHO2, PHPT1, PHRF1, PHTF1, PHTF2, PHYH, PHYHD1,
PHYHIP, PHYKPL, PI16, PI4K2A, PI4K2B, PI4KA, PI4KAP2, PI4KB, PIANP, PIAS1, PIAS2, PIAS3, PIAS4, PIBF1, PICALM, PICART1, PICK1, PIDD1, PIERCE1, PIERCE2, PIEZO1, PIEZO2, PIF1, PIGA, PIGB,
PIGBOS1, PIGC, PIGG, PIGH, PIGK, PIGL, PIGM, PIGN, PIGO, PIGO-AS1, PIGP, PIGQ, PIGS, PIGT, PIGU, PIGV, PIGW, PIGX, PIH1D1, PIH1D2, PIK3AP1, PIK3C2B, PIK3C3, PIK3CA, PIK3CB,
PIK3CD, PIK3CD-AS1, PIK3CG, PIK3IP1, PIK3R1, PIK3R2, PIK3R3, PIK3R4, PIK3R5, PIKFYVE, PILRA, PIM1, PIM3, PIN4, PINK1, PINX1, PIP4K2A, PIP4K2B, PIP4K2C, PIP4P1, PIP4P2, PIP5K1A, PIP5K1B, PIP5K1C, PIP5KL1,
PIPOX, PIR, PIRAT1, PISD, PISRT1, PITHD1, PITPNA, PITPNA-AS1, PITPNC1, PITPNM1, PITPNM3, PITRM1, PITX2, PIWIL2, PIWIL4, PIWIL4-AS1, PJA1, PJA2, PJVK, PKD1, PKD1L2, PKD1P6, PKD2, PKD2L2, PKDCC,
PKIA, PKIB, PKIG, PKLR, PKM, PKMYT1, PKN1, PKN2, PKN3, PKNOX1, PKNOX2, PKNOX2-DT, PKP2, PKP4, PLA2G12A, PLA2G15, PLA2G1B, PLA2G2C, PLA2G4A, PLA2G4C, PLA2G4E-AS1, PLA2G5, PLA2G6, PLAA, PLAAT3,
PLAAT5, PLAC8, PLAC9, PLAC9P1, PLAG1, PLAGL1, PLAGL2, PLAT, PLAU, PLAUR, PLB1, PLBD1, PLBD1-AS1, PLBD2, PLCB1-IT1, PLCB2, PLCD1, PLCE1-AS2, PLCG1, PLCH1, PLCH2, PLCL1, PLCL2, PLCXD1, PLCXD2,
PLD1, PLD2, PLD3, PLD4, PLD6, PLEC, PLEK, PLEKHA1, PLEKHA3, PLEKHA4, PLEKHA5, PLEKHA6, PLEKHA7, PLEKHA8, PLEKHA8P1, PLEKHB1, PLEKHB2, PLEKHF2, PLEKHG1, PLEKHG2, PLEKHG3, PLEKHG4, PLEKHG5, PLEKHG7, PLEKHH1,
PLEKHH3, PLEKHJ1, PLEKHM1, PLEKHM1P1, PLEKHM2, PLEKHM3, PLEKHO1, PLEKHO2, PLGRKT, PLIN2, PLIN3, PLIN5, PLK1, PLK2, PLK3, PLK4, PLLP, PLOD1, PLOD2, PLOD3, PLP1, PLPBP, PLPP1, PLPP3, PLPP4,
PLPP5, PLPP6, PLPPR2, PLPPR3, PLRG1, PLS1, PLS3, PLSCR1, PLSCR2, PLSCR3, PLSCR4, PLSCR5, PLTP, PLVAP, PLXDC1, PLXDC2, PLXNA2, PLXNA4, PLXNB1, PLXNB2, PLXNB3, PLXNC1, PM20D2, PMAIP1, PMEL,
PMEPA1, PMF1, PMF1-BGLAP, PMFBP1, PML, PMM1, PMPCA, PMPCB, PMS1, PMS2, PMS2P12, PMS2P3, PMS2P4, PNCK, PNISR, PNKD, PNKP, PNMA1, PNMA8A, PNMA8C, PNMT, PNN, PNO1, PNP, PNPLA1,
PNPLA2, PNPLA7, PNPLA8, PNPT1, PNRC1, PNRC1-DT, PNRC2, POC1A, POC1B-GALNT4, POC5, PODXL, PODXL2, POFUT1, POFUT2, POFUT3, POFUT4, POGK, POGLUT1, POGLUT2, POGLUT3, POGZ, POLA1, POLA2, POLB, POLD1,
POLD2, POLD3, POLD4, POLDIP2, POLDIP3, POLE, POLE2, POLE3, POLE4, POLG, POLG-DT, POLG2, POLH, POLI, POLL, POLM, POLN, POLQ, POLR1A, POLR1B, POLR1C, POLR1E, POLR1F, POLR1G, POLR1H,
POLR1HASP, POLR2B, POLR2C, POLR2D, POLR2E, POLR2F-AS1, POLR2G, POLR2H, POLR2I, POLR2J4, POLR2K, POLR2L, POLR2M, POLR3A, POLR3B, POLR3C, POLR3D, POLR3E, POLR3F, POLR3G, POLR3GL, POLR3H, POLR3K, POM121, POM121C,
POM121L2, POMC, POMGNT1, POMGNT2, POMP, POMT1, POMT2, PON2, POP1, POP4, POP7, POPDC2, POPDC3, POR, PORCN, PORCN-DT, POT1, POU2F1, POU2F2, POU2F3, POU3F2, POU4F1, POU6F1, POU6F2, PPA1,
PPA2, PPAN, PPAN-P2RY11, PPARA, PPARD, PPARG, PPARGC1A, PPAT, PPBPP1, PPBPP2, PPCDC, PPCS, PPDPF, PPEF1, PPFIA1, PPFIA2, PPFIA3, PPFIA4, PPFIBP1, PPFIBP2, PPHLN1, PPIA, PPIAP30, PPIAP68, PPIB,
PPIC, PPID, PPIE, PPIF, PPIG, PPIH, PPIL2, PPIL3, PPIL4, PPIL6, PPIP5K2, PPM1A, PPM1B, PPM1D, PPM1F, PPM1G, PPM1H, PPM1J, PPM1K, PPM1K-DT, PPM1N, PPME1, PPOX, PPP1CA, PPP1CB,
PPP1CC, PPP1R10, PPP1R11, PPP1R12A, PPP1R12B, PPP1R12C, PPP1R13B, PPP1R13B-DT, PPP1R13L, PPP1R14A, PPP1R14B, PPP1R14B-AS1, PPP1R15A, PPP1R15B, PPP1R16A, PPP1R16B, PPP1R18, PPP1R1C, PPP1R2, PPP1R21, PPP1R35, PPP1R35-AS1, PPP1R37, PPP1R3B, PPP1R3C,
PPP1R3D, PPP1R3E, PPP1R42, PPP1R7, PPP1R8, PPP1R9A, PPP1R9B, PPP2CA, PPP2CB, PPP2R1A, PPP2R2A, PPP2R2B, PPP2R2B-IT1, PPP2R2D, PPP2R3A, PPP2R3B, PPP2R3C, PPP2R5A, PPP2R5B, PPP2R5C, PPP2R5E, PPP3CB, PPP3CB-AS1, PPP3CC, PPP3R1,
PPP4C, PPP4R1, PPP4R2, PPP4R3A, PPP4R3B, PPP4R3B-DT, PPP5C, PPP5D1P, PPP6C, PPP6R1, PPP6R2, PPP6R3, PPRC1, PPT1, PPT2, PPT2-EGFL8, PPTC7, PPWD1, PQBP1, PRADC1, PRAM1, PRAME, PRAME-AS, PRANCR, PRC1,
PRCC, PRCD, PRCP, PRDM1, PRDM10, PRDM10-DT, PRDM11, PRDM15, PRDM16, PRDM2, PRDM4, PRDX1, PRDX2, PRDX3, PRDX3P3, PRDX4, PRDX5, PRDX6, PREB, PRELID1, PRELID2, PRELID3A, PRELID3BP5, PREP, PREPL,
PREX1, PRG2, PRG3, PRH1, PRH1-PRR4, PRICKLE1, PRICKLE2, PRICKLE2-AS3, PRICKLE3, PRICKLE4, PRIM1, PRIM2, PRIMPOL, PRKAA1, PRKAB1, PRKAB1-AS1, PRKAB2, PRKACA, PRKACB, PRKAG1, PRKAG2, PRKAG2-AS2, PRKAR1A, PRKAR2A, PRKAR2A-AS1,
PRKAR2B, PRKCA, PRKCB, PRKCD, PRKCE, PRKCH, PRKCI, PRKCQ, PRKCQ-AS1, PRKCSH, PRKD1, PRKD2, PRKD3, PRKD3-DT, PRKDC, PRKG1-AS1, PRKG2, PRKN, PRKRA, PRKRIP1, PRLR, PRMT1, PRMT2, PRMT2IP, PRMT3,
PRMT5, PRMT5-DT, PRMT6, PRMT7, PRMT9, PRND, PRNP, PRO1804, PROCA1, PROCR, PRODHLP, PROKR1, PROM1, PRORP, PRORSD1P, PROS1, PROSER1, PROSER2-AS1, PROSER3, PROX1, PROX1-AS1, PROX2, PROZ, PRP4K, PRPF18,
PRPF19, PRPF38A, PRPF38B, PRPF39, PRPF39-DT, PRPF4, PRPF40A, PRPF40B, PRPF8, PRPH, PRPSAP1, PRPSAP2, PRR11, PRR12, PRR13, PRR14, PRR14L, PRR16, PRR29, PRR29-AS1, PRR3, PRR4, PRR5, PRR5-ARHGAP8, PRR5L,
PRRC1, PRRC2A, PRRC2B, PRRC2C, PRRG2, PRRG4, PRRT1, PRRT2, PRRX1, PRSS16, PRSS23, PRSS27, PRSS29P, PRSS35, PRSS36, PRSS48, PRSS57, PRSS8, PRTFDC1, PRTG, PRTN3, PRUNE1, PRUNE2, PRXL2A, PRXL2B,
PRXL2C, PSAP, PSAT1, PSCA, PSD3, PSD4, PSEN2, PSENEN, PSIP1, PSKH1, PSKH2, PSMA1, PSMA2P3, PSMA3, PSMA3-AS1, PSMA4, PSMA5, PSMA7, PSMB1, PSMB10, PSMB3, PSMB6, PSMB7, PSMB8, PSMB8-AS1,
PSMB9, PSMC1, PSMC2, PSMC3, PSMC3IP, PSMC4, PSMC5, PSMC6, PSMD1, PSMD10, PSMD11, PSMD12, PSMD13, PSMD14, PSMD14-DT, PSMD2, PSMD3, PSMD4, PSMD5, PSMD6, PSMD7, PSMD7-DT, PSMD8, PSMD9, PSME2,
PSME3, PSME3IP1, PSME4, PSMF1, PSMG1, PSMG2, PSMG3, PSMG3-AS1, PSMG4, PSORS1C1, PSPC1, PSPH, PSRC1, PSTK, PSTPIP1, PSTPIP2, PTAFR, PTAR1, PTBP1, PTBP2, PTBP3, PTCD1, PTCD2, PTCD3, PTCH1,
PTCH2, PTDSS1, PTDSS2, PTEN, PTENP1, PTENP1-AS, PTER, PTGER3, PTGER4, PTGES2, PTGES2-DT, PTGES3, PTGFRN, PTGIS, PTGR1, PTGR2, PTGR3, PTGS2, PTH1R, PTK2, PTK2B, PTK7, PTMA, PTMS, PTOV1,
PTOV1-AS1, PTP4A1, PTP4A2, PTPA, PTPDC1, PTPN1, PTPN12, PTPN13, PTPN18, PTPN2, PTPN21, PTPN22, PTPN23-DT, PTPN3, PTPN4, PTPN5, PTPN6, PTPN7, PTPRA, PTPRB, PTPRC, PTPRD, PTPRD-DT, PTPRE, PTPRF,
PTPRG, PTPRH, PTPRK, PTPRM, PTPRN, PTPRO, PTPRU, PTPRZ1, PTRH2, PTRHD1, PTS, PTTG1, PTTG1IP, PTX3, PUDP, PUF60, PUM1, PUM2, PUM3, PURA, PURB, PURG, PUS1, PUS10, PUS3,
PUS7, PUS7L, PUSL1, PVR, PVT1, PWP1, PWWP2A, PWWP3A, PXDC1, PXK, PXMP2, PXN, PXN-AS1, PXT1, PXYLP1, PYCARD, PYCARD-AS1, PYCR1, PYCR2, PYCR3, PYGL, PYGO1, PYGO2, PYM1, PYROXD1,
PYROXD2, PYURF, QARS1, QKI, QPCTL, QPRT, QRFPR, QRICH1, QSER1, QSOX1, QTGAL, QTMAN, R3HCC1, R3HCC1L, R3HDM1, R3HDM2, R3HDM2-DT, R3HDM4, RAB10, RAB11A, RAB11B-AS1, RAB11FIP1, RAB11FIP2, RAB11FIP4, RAB11FIP5,
RAB13, RAB14, RAB15, RAB17, RAB18, RAB1A, RAB1B, RAB20, RAB21, RAB23, RAB24, RAB26, RAB27A, RAB2A, RAB2B, RAB30, RAB30-DT, RAB31, RAB32, RAB33B, RAB33B-AS1, RAB34, RAB35, RAB37, RAB39A,
RAB3C, RAB3D, RAB3GAP2, RAB3IL1, RAB3IP, RAB3IP-DT, RAB40C, RAB44, RAB4A-AS1, RAB4B, RAB5A, RAB5B, RAB5C, RAB5IF, RAB6A, RAB6B, RAB7A, RAB7B, RAB8A, RABEP1, RABEP2, RABEPK, RABGAP1, RABGAP1L, RABGAP1L-DT,
RABGEF1, RABGGTB, RABL3, RABL6, RAC1, RAC2, RAC3, RACGAP1, RACK1, RAD1, RAD17, RAD18, RAD21, RAD21-AS1, RAD21L1, RAD23A, RAD23B, RAD50, RAD51, RAD51-AS1, RAD51B, RAD51D, RAD52, RAD54B, RAD54L,
RAD9A, RAD9B, RADIL, RAET1E, RAET1E-AS1, RAET1G, RAET1K, RAF1, RAF1P1, RAG1, RAI14, RAI2, RALA, RALB, RALBP1, RALGAPB, RALGDS, RALGPS1, RALY, RALYL, RAMAC, RAMP1, RAN, RANBP1, RANBP10,
RANBP17, RANBP2, RANBP3, RANBP3-DT, RANBP6, RANBP9, RANGAP1, RANGRF, RAP1A, RAP1B, RAP1GAP, RAP1GAP2, RAP1GDS1, RAP2A, RAP2B, RAP2C, RAPGEF1, RAPGEF2, RAPGEF3, RAPGEF5, RAPGEF6, RAPGEFL1, RAPH1, RARA, RARG,
RARS1, RARS2, RASA1, RASAL2, RASGEF1B, RASGEF1C, RASGRF1, RASGRF2, RASGRP2, RASGRP3, RASGRP4, RASIP1, RASL10B, RASL11A, RASL11B, RASSF1, RASSF1-AS1, RASSF10, RASSF2, RASSF3, RASSF3-AS1, RASSF4, RASSF5, RASSF6, RASSF7,
RASSF8, RASSF8-AS1, RAVER1, RAVER2, RB1, RB1-DT, RB1CC1, RBAK-RBAKDN, RBBP4, RBBP5, RBBP6, RBBP7, RBBP8, RBBP9, RBCK1, RBFA, RBFOX1, RBFOX2, RBIS, RBKS, RBL1, RBL2, RBM10, RBM12, RBM12B,
RBM12B-DT, RBM14, RBM14-RBM4, RBM15, RBM15B, RBM17, RBM18, RBM19, RBM20, RBM22, RBM23, RBM25, RBM26, RBM26-AS1, RBM27, RBM27-POU4F3, RBM28, RBM3, RBM33, RBM33-DT, RBM34, RBM38, RBM39, RBM45, RBM47,
RBM48, RBM4B, RBM5, RBM6, RBM7, RBM8A, RBMS1, RBMS3, RBMS3-AS3, RBMX, RBMX2, RBMXL1, RBP5, RBPJ, RBPMS, RBPMS2, RBSN, RBX1, RC3H1, RC3H1-DT, RC3H2, RCAN1, RCAN2, RCAN2-DT, RCAN3,
RCBTB1, RCBTB2, RCC1, RCC2, RCCD1, RCE1, RCHY1, RCN1, RCN2, RCN3, RCOR1, RCOR2, RCOR3, RCSD1, RD3, RDH10, RDH10-AS1, RDH13, RDH14, RDH5, RDM1P5, RDUR, RDX, REC8, RECQL4,
RECQL5, REEP1, REEP2, REEP5, REG4, REL, REL-DT, RELA, RELCH, RELL1, RELL2, RELN, RELT, REN, REPIN1, REPS1, RER1, RERE, RERG, RERG-AS1, RERGL, RESF1, REST, RETREG1, RETREG2,
RETREG3, RETSAT, REV1, REV3L, REX1BD, REXO4, REXO5, RFC1, RFC2, RFC3, RFC4, RFC5, RFESD, RFFL, RFK, RFPL2, RFPL4B, RFT1, RFTN1, RFWD3, RFX1, RFX2, RFX2-AS1, RFX3, RFX4,
RFX5, RFX5-AS1, RFX6, RFX7, RFX8, RFXANK, RGCC, RGL1, RGL2, RGL4, RGMA, RGMB, RGP1, RGS1, RGS10, RGS12, RGS14, RGS18, RGS19, RGS2, RGS20, RGS22, RGS3, RGS4, RGS5,
RGS6, RGS7, RGS9, RGSL1, RHAG, RHBDD1, RHBDD2, RHBDD3, RHBDF1, RHBDF2, RHCE, RHD, RHEB, RHEBL1, RHEX, RHNO1, RHOA, RHOB, RHOBTB1, RHOBTB2, RHOBTB2-AS1, RHOBTB3, RHOC, RHOF, RHOG,
RHOH, RHOJ, RHOT1, RHOT2, RHOXF1-AS1, RHPN1, RHPN1-AS1, RHPN2, RIBC1, RIC1, RIC8A, RIC8B, RICTOR, RIDA, RIF1, RIGI, RILP, RILPL1, RIMKLA, RIMKLB, RIMOC1, RIMS1, RIMS2, RIMS4, RIN1,
RIN2, RIN3, RING1, RINL, RINT1, RIOK1, RIOK2, RIOK3, RIOX1, RIPK1, RIPK2, RIPK3, RIPOR1, RIPOR2, RIPOR3, RIPOR3-AS1, RIT1, RITA1, RLIG1, RLIM, RMC1, RMDN1, RMDN2, RMDN3, RMI1,
RMI2, RMND1, RMND5A, RMND5B, RMP24, RMP64, RMRP, RMST, RN7SK, RN7SKP106, RN7SKP11, RN7SKP114, RN7SKP119, RN7SKP122, RN7SKP123, RN7SKP168, RN7SKP175, RN7SKP190, RN7SKP192, RN7SKP223, RN7SKP241, RN7SKP260, RN7SKP276, RN7SKP38, RN7SKP57,
RN7SL1, RN7SL145P, RN7SL187P, RN7SL2, RN7SL237P, RN7SL251P, RN7SL260P, RN7SL263P, RN7SL3, RN7SL304P, RN7SL30P, RN7SL337P, RN7SL346P, RN7SL363P, RN7SL371P, RN7SL382P, RN7SL418P, RN7SL443P, RN7SL444P, RN7SL446P, RN7SL45P, RN7SL521P, RN7SL525P, RN7SL549P, RN7SL555P,
RN7SL556P, RN7SL615P, RN7SL653P, RN7SL670P, RN7SL672P, RN7SL688P, RN7SL692P, RN7SL698P, RN7SL704P, RN7SL741P, RN7SL75P, RN7SL784P, RN7SL813P, RN7SL832P, RNA5S13, RNA5S17, RNA5SP107, RNA5SP109, RNA5SP131, RNA5SP144, RNA5SP146, RNA5SP152, RNA5SP155, RNA5SP158, RNA5SP184,
RNA5SP196, RNA5SP204, RNA5SP207, RNA5SP208, RNA5SP21, RNA5SP242, RNA5SP243, RNA5SP283, RNA5SP298, RNA5SP304, RNA5SP323, RNA5SP324, RNA5SP360, RNA5SP390, RNA5SP434, RNA5SP44, RNA5SP456, RNA5SP463, RNA5SP470, RNA5SP478, RNA5SP490, RNA5SP493, RNA5SP60, RNA5SP67, RNA5SP82,
RNA5SP89, RNA5SP96, RNASE1, RNASE11, RNASE2, RNASE3, RNASE4, RNASE6, RNASE9, RNASEH1, RNASEH1-DT, RNASEH2A, RNASEH2B, RNASEK, RNASEK-C17orf49, RNASET2, RND2, RND3, RNF10, RNF103, RNF103-CHMP3, RNF11, RNF111, RNF114, RNF115,
RNF123, RNF125, RNF126, RNF13, RNF130, RNF135, RNF138, RNF138P2, RNF139-DT, RNF14, RNF144A, RNF144B, RNF145, RNF146, RNF149, RNF152, RNF157, RNF166, RNF167, RNF168, RNF169, RNF170, RNF180, RNF182, RNF183,
RNF185, RNF187, RNF19A, RNF19B, RNF2, RNF20, RNF207, RNF212, RNF212B, RNF213, RNF213-AS1, RNF214, RNF215, RNF216, RNF216P1, RNF217, RNF220, RNF222, RNF227, RNF24, RNF31, RNF32, RNF32-DT, RNF34, RNF38,
RNF4, RNF40, RNF41, RNF43, RNF44, RNF5, RNF6, RNF7, RNF8, RNFT1, RNFT1-DT, RNFT2, RNGTT, RNH1, RNLS, RNMT, RNPC3, RNPC3-DT, RNPEP, RNPEPL1, RNPS1, RNU1-1, RNU1-108P, RNU1-123P, RNU1-148P,
RNU1-19P, RNU1-2, RNU1-22P, RNU1-32P, RNU1-38P, RNU1-5P, RNU1-67P, RNU1-8P, RNU11, RNU12, RNU2-17P, RNU2-2, RNU2-37P, RNU2-52P, RNU2-63P, RNU2-6P, RNU4-1, RNU4-2, RNU4-40P, RNU4-92P, RNU4-9P, RNU4ATAC, RNU5A-1, RNU5A-8P, RNU5B-1,
RNU5D-1, RNU5E-1, RNU5E-4P, RNU5E-6P, RNU5F-1, RNU5F-4P, RNU5F-7P, RNU6-1, RNU6-1039P, RNU6-1069P, RNU6-107P, RNU6-1105P, RNU6-112P, RNU6-1177P, RNU6-1205P, RNU6-1209P, RNU6-1213P, RNU6-1216P, RNU6-1220P, RNU6-1231P, RNU6-1257P, RNU6-1262P, RNU6-1276P, RNU6-1299P, RNU6-1306P,
RNU6-1309P, RNU6-1327P, RNU6-163P, RNU6-169P, RNU6-173P, RNU6-174P, RNU6-2, RNU6-218P, RNU6-230P, RNU6-263P, RNU6-270P, RNU6-299P, RNU6-29P, RNU6-304P, RNU6-313P, RNU6-378P, RNU6-397P, RNU6-409P, RNU6-411P, RNU6-433P, RNU6-466P, RNU6-513P, RNU6-535P, RNU6-547P, RNU6-559P,
RNU6-584P, RNU6-643P, RNU6-653P, RNU6-678P, RNU6-696P, RNU6-7, RNU6-743P, RNU6-757P, RNU6-781P, RNU6-797P, RNU6-8, RNU6-813P, RNU6-842P, RNU6-859P, RNU6-869P, RNU6-883P, RNU6-9, RNU6-914P, RNU6-919P, RNU6-925P, RNU6-92P, RNU6-944P, RNU6-947P, RNU6-950P, RNU6-960P,
RNU6-990P, RNU6-993P, RNU6ATAC, RNU6ATAC32P, RNU6ATAC34P, RNU6ATAC38P, RNU7-1, RNU7-123P, RNU7-124P, RNU7-13P, RNU7-143P, RNU7-156P, RNU7-169P, RNU7-194P, RNU7-23P, RNU7-26P, RNU7-27P, RNU7-60P, RNU7-7P, RNU7-88P, RNVU1-14, RNVU1-15, RNVU1-18, RNVU1-19, RNVU1-2,
RNVU1-22, RNVU1-23, RNVU1-26, RNVU1-27, RNVU1-28, RNVU1-2A, RNVU1-3, RNVU1-34, RNVU1-4, RNVU1-6, RNY1, RNY1P1, RNY1P11, RNY1P9, RNY3, RNY3P11, RNY4, RNY4P24, RO60, ROBO1, ROBO3, ROBO4, ROCK1, ROCK1P1, ROCK2,
ROGDI, ROM1, ROMO1, ROPN1L, ROR1, ROR1-AS1, ROR2, RORA, RORA-AS1, ROS1, ROSSALIND, RP1, RP2, RP9, RP9P, RPA1, RPA2, RPA3, RPAIN, RPAP1, RPAP2, RPAP3, RPE, RPEL1, RPF1,
RPF2, RPGR, RPGRIP1, RPH3AL, RPIA, RPL10, RPL10A, RPL10AP4, RPL10P15, RPL11, RPL12, RPL12P25, RPL13, RPL13A, RPL13AP26, RPL13P, RPL13P5, RPL14, RPL15, RPL17, RPL17-C18orf32, RPL17P36, RPL17P41, RPL18, RPL18A,
RPL18P11, RPL19, RPL19P14, RPL21, RPL21P103, RPL21P112, RPL21P122, RPL21P126, RPL21P25, RPL21P7, RPL22, RPL22L1, RPL22P19, RPL23, RPL23A, RPL23AP11, RPL23AP18, RPL23AP21, RPL23AP65, RPL23AP8, RPL23AP90, RPL23P8, RPL24, RPL24P3, RPL26,
RPL26L1, RPL26L1-AS1, RPL26P5, RPL26P8, RPL27, RPL27A, RPL28, RPL29, RPL3, RPL30, RPL30P12, RPL30P6, RPL31, RPL31P24, RPL32, RPL32P22, RPL32P27, RPL32P3, RPL34, RPL34-DT, RPL34P23, RPL35, RPL35A, RPL35AP, RPL36,
RPL36A, RPL36A-HNRNPH2, RPL36AL, RPL36P11, RPL37, RPL37A, RPL37A-DT, RPL38, RPL39, RPL4, RPL41, RPL5, RPL5P11, RPL5P16, RPL6, RPL6P25, RPL7, RPL7A, RPL7AP32, RPL7AP4, RPL7AP83, RPL7L1, RPL7L1P8, RPL7P17, RPL7P23,
RPL7P25, RPL7P3, RPL7P30, RPL8, RPL8P5, RPL9, RPL9P17, RPL9P3, RPLP0, RPLP0P10, RPLP0P12, RPLP1, RPLP2, RPLP2P4, RPN1, RPN2, RPP14, RPP25L, RPP30, RPP38, RPP38-DT, RPP40, RPPH1, RPRD1A, RPRD1B,
RPRD2, RPS10, RPS10-NUDT3, RPS10P1, RPS11, RPS11P4, RPS12, RPS13, RPS13P8, RPS14, RPS15, RPS15A, RPS15AP1, RPS15AP29, RPS15AP30, RPS16, RPS17, RPS17P1, RPS17P6, RPS17P7, RPS18, RPS19, RPS19BP1, RPS2, RPS20,
RPS20P25, RPS20P28, RPS20P29, RPS21, RPS21-DT, RPS21P5, RPS23, RPS23P3, RPS24, RPS25, RPS26, RPS27, RPS27AP4, RPS27AP6, RPS27L, RPS27P30, RPS28, RPS29, RPS29P20, RPS2P36, RPS2P46, RPS2P6, RPS3, RPS3A, RPS3P5,
RPS4X, RPS4XP16, RPS5, RPS5P5, RPS6, RPS6KA1, RPS6KA2, RPS6KA3, RPS6KA4, RPS6KA5, RPS6KB2, RPS6KC1, RPS6KL1, RPS6P17, RPS6P8, RPS7, RPS7P1, RPS7P3, RPS8, RPS9, RPSA, RPSAP1, RPSAP31, RPSAP46, RPTOR,
RPUSD1, RPUSD2, RPUSD3, RRAGC, RRAGC-DT, RRAGD, RRAS, RRAS2, RRBP1, RREB1, RRM1, RRM2, RRM2B, RRN3, RRP1, RRP12, RRP15, RRP1B, RRP36, RRP7A, RRP7BP, RRP8, RRP9, RRS1, RRS1-DT,
RSAD1, RSAD2, RSBN1, RSBN1L, RSF1, RSKR, RSL1D1, RSL24D1, RSPH14, RSPH3, RSPH4A, RSPO2, RSPO4, RSPRY1, RSRC1, RSRC2, RSRP1, RSU1, RTBDN, RTCA, RTCB, RTEL1, RTF1, RTF2, RTKN,
RTKN2, RTL10, RTL5, RTL8A, RTL8C, RTL9, RTN1, RTN2, RTN4, RTN4IP1, RTN4R, RTP3, RTRAF, RTTN, RUBCN, RUBCNL, RUFY1, RUFY2, RUFY3, RUFY4, RUNDC3A, RUNX1T1, RUNX3, RUSC2, RUSF1,
RUSF1-DT, RUVBL1, RUVBL1-AS1, RUVBL2, RWDD1, RWDD2A, RWDD2B, RWDD3, RWDD3-DT, RWDD4, RXFP3, RXFP4, RXRA, RXRB, RXRG, RXYLT1, RYK, RYR1, RYR3, S100A1, S100A10, S100A11, S100A12, S100A13, S100A14,
S100A15A, S100A16, S100A2, S100A4, S100A5, S100A6, S100A8, S100A9, S100B, S100PBP, S100Z, S1PR5, SAAL1, SAC3D1, SACK1A, SACK1D, SACK1E, SACK1F, SACK1H, SACM1L, SACS, SAE1, SAFB, SAFB2, SALL1,
SALL2, SAMD10, SAMD11, SAMD13, SAMD14, SAMD3, SAMD4A, SAMD4B, SAMD8, SAMM50, SAMMSON, SAMSN1, SAMSN1-AS1, SAMTOR, SANBR, SAP130, SAP18P1, SAP18P3, SAP30, SAP30-DT, SAP30BP, SAP30L, SAP30L-AS1, SAPCD2, SAR1A,
SAR1B, SARAF, SARNP, SART1, SART3, SASH1, SASH3, SASS6, SAT1, SAT1-DT, SAT2, SATB1, SATB2, SATB2-AS1, SATL1, SAV1, SAXO2, SAXO3, SAXO5, SAXO6, SBDS, SBDSP1, SBF1, SBF2, SBF2-AS1,
SBNO1, SBNO1-AS1, SBNO2, SC5D, SCAF1, SCAF11, SCAF4, SCAF8, SCAI, SCAMP1, SCAMP1-AS1, SCAMP2, SCAMP3, SCAMP4, SCAMP5, SCAND1, SCAND3, SCAP, SCAPER, SCARA5, SCARB1, SCARB2, SCARNA16, SCARNA17, SCARNA2,
SCAT1, SCAT2, SCAT8, SCD, SCFD2, SCFD2-AS1, SCG3, SCG5, SCG5-AS1, SCGB2A1, SCGN, SCHIP1, SCIMP, SCIRT, SCLT1, SCLY, SCMH1, SCMH1-DT, SCML4, SCN2A, SCN3A, SCN4B, SCN5A, SCN8A, SCN9A,
SCNN1A, SCNN1B, SCNN1G, SCO1, SCO2, SCOC, SCP2, SCRIB, SCRN1, SCRN3, SCRT2, SCT, SCTR, SCTR-AS1, SCUBE1-AS1, SCYL1, SCYL2, SCYL2P1, SDAD1, SDAD1P1, SDC2, SDC3, SDC4, SDCBP, SDCBP2,
SDCCAG8, SDE2, SDF2, SDF2L1, SDF4, SDHA, SDHAF1, SDHAF2, SDHAF3, SDHAF4, SDHAP3, SDHB, SDHC, SDHD, SDK2, SDR39U1, SDS, SDSL, SEC11A, SEC11C, SEC13, SEC14L1, SEC14L4, SEC1P, SEC22A,
SEC22B, SEC22C, SEC23A, SEC23A-AS1, SEC23B, SEC23IP, SEC24A, SEC24B, SEC24B-AS1, SEC24C, SEC24D, SEC31A, SEC31B, SEC61A1, SEC61A2, SEC61B, SEC61G, SEC61G-DT, SEC62, SEC63, SECISBP2, SECISBP2L, SECTM1, SEH1L, SEL1L,
SEL1L2, SEL1L3, SELENBP1, SELENOF, SELENOH, SELENOI, SELENOK, SELENOM, SELENON, SELENOOLP, SELENOP, SELENOS, SELENOT, SELENOW, SELL, SELPLG, SEM1, SEMA3A, SEMA3B, SEMA3C, SEMA3D, SEMA3E, SEMA3F, SEMA4B, SEMA4C,
SEMA4D, SEMA5A, SEMA5B, SEMA6A, SEMA6B, SEMA6C, SEMA6D, SEMA7A, SENCR, SENP1, SENP2, SENP3, SENP6, SENP7, SENP8, SEPHS1, SEPHS1P6, SEPSECS, SEPTIN1, SEPTIN10, SEPTIN11, SEPTIN2, SEPTIN5, SEPTIN7, SEPTIN7-DT,
SEPTIN7P1, SEPTIN7P13, SEPTIN7P2, SEPTIN7P9, SEPTIN8, SEPTIN9, SERAC1, SERBP1, SERF2, SERGEF, SERHL2, SERINC1, SERINC4, SERINC5, SERP1, SERPINA1, SERPINB1, SERPINB6, SERPINB8, SERPINB9, SERPINE1, SERPINE2, SERPINF1, SERPING1, SERPINH1,
SERPINI1, SERTAD2, SERTAD3, SERTAD3-AS1, SERTM1, SERTM2, SESN1, SESN2, SESN3, SESTD1, SET, SETBP1, SETD1A, SETD1B, SETD2, SETD3, SETD4, SETD5, SETD6, SETD9, SETDB1, SETDB2, SETX, SEZ6, SEZ6L,
SF1, SF3A2, SF3A3, SF3B1, SF3B2, SF3B3, SF3B4, SF3B5, SF3B6, SFI1, SFMBT2, SFN, SFPQ, SFR1, SFRP2, SFRP5, SFSWAP, SFT2D1, SFT2D2, SFT2D3, SFTA2, SFTPD, SFXN1, SFXN2, SFXN3,
SFXN4, SFXN5, SGCZ, SGF29, SGIP1, SGK1, SGK2, SGK3, SGMS1, SGMS2, SGO1, SGO2, SGPL1, SGPP1, SGPP2, SGSH, SGSM2, SGSM3, SGTA, SGTB, SH2B1, SH2B2, SH2B3, SH2D2A, SH2D3A,
SH2D3C, SH2D4A, SH2D4B, SH2D5, SH2D6, SH2D7, SH3BGR, SH3BGRL, SH3BGRL2, SH3BGRL3, SH3BP1, SH3BP2, SH3BP4, SH3BP5-AS1, SH3BP5L, SH3GL1, SH3GL3, SH3GLB1, SH3KBP1, SH3PXD2A-AS1, SH3RF1, SH3RF2, SH3RF3, SH3TC1, SH3TC2,
SH3TC2-DT, SH3YL1, SHANK2, SHARPIN, SHB, SHBG, SHC1, SHC4, SHCBP1, SHD, SHE, SHF, SHH, SHISA5, SHISA6, SHISAL2A, SHISAL2B, SHLD2, SHLD3, SHOC1, SHOC2, SHOX2, SHPRH, SHQ1, SHROOM1,
SHROOM3, SHTN1, SIAE, SIAH1, SIAH2, SIDT2, SIGIRR, SIGLEC10, SIGLEC12, SIGLEC14, SIGLEC15, SIGLEC17P, SIGLEC5, SIGLEC6, SIGLECL1, SIK2, SIK3, SIKE1, SIL1, SIN3B, SINHCAF, SIPA1, SIPA1L1, SIPA1L1-AS1, SIPA1L3,
SIRAL2, SIRPA, SIRPB1, SIRPB2, SIRPB3P, SIRT1, SIRT3, SIRT4, SIRT5, SIRT6, SIRT7, SIVA1, SIX1, SIX2, SIX4, SIX5, SKA1, SKA2, SKA3, SKAP2, SKIC2, SKIC3, SKIC8, SKIDA1, SKIL
